Organism: Homo sapiens
Source: ChEA3 tissue library, adipose
Content: genes co-expressed with the factor in samples of this tissue

Co-expressed genes (299):
RP3-449O17.1, UBE2Q2P1, CSPG4P11, PDPK2P, RP11-236F9.2, HLA-L, CSPG4P10, NBPF1, BEAN1, ZFP41, HOXA6, CC2D2B, SLC45A4, AC006116.20, BMS1P2, CHFR, POLR1HASP, DIS3L2, RP1-283E3.4, SPDYE1, UHRF2P1, ALG1L2, CROCCP3, ADAM20P1, IGSF5,
RP11-381O7.3, TAOK1, ANKRD20A5P, GHRL, SDHAP1, CPSF1P1, ZNF518A, SRGAP2, DUXAP9, AF011889.5, OR2A1, GUSBP2, PDPK1, ZNF718, CLSTN2, ZNF839, EIF4ENIF1, PTPRVP, RP11-506B6.7, SUGT1, AMZ1, RP11-295P9.13, KRT18P31, RPL23AP32, TRIM17,
RP11-574E24.3, RP11-184J23.2, EEF1DP7, KCNJ13, FER1L5, TAS2R12P, PARGP1, NUTM2D, INSL6, SLC71A3P, ZNF154, BMS1P1, AC007283.4, RRN3P2, LRRC37BP1, PKD2L2, ADAM21, KIF27, RP11-458D21.5, RP11-465B22.3, HSD3BP4, RP11-686G8.1, RPL23AP18, RP11-23J9.7, RP11-100G15.12,
TUNAR, KRT8P39, ZC3H10, TIRAP, NKAPP1, SHISA6, BMS1P22, ZNF839P1, SYT16, RP11-250H24.2, RPL18P10, ZNF101P2, SERTAD4BP, AC130709.1, RP1-131F15.2, RP11-574K11.31, RP11-119D9.4, IQCC, BMS1P4, SERPINA15P, AC093642.5, KRT18P7, RPL23AP64, RP11-98J23.2, HMGN2P35,
CD99P1, SCN1A, KRT18P60, STPG4, PRSS51, DNM1P51, CTTNBP2NL, ENPP7P1, GRIFIN, RPL23AP34, CCDC196, R3HDML, CTD-2562G15.2, RP3-454G6.2, C20orf204, RPS10P28, AC009120.3, C2orf92, KRT18P57, CLCN6, BMS1P17, CSNK1G1, RP11-885B4.2, RP11-330M2.4, PDXDC2P,
LINC00674, RPS10P14, GNRHR, RP11-106M3.2, SIGLEC11, SNX18P3, KIF28P, GLUD1P3, RP11-231C14.6, RP11-401E9.3, RPL13P6, RP11-206L10.8, AC092835.2, OR51K1P, OR52H2P, SPECC1L-ADORA2A, RP11-211G3.2, CCDC150P1, UBE2Q2P6, GJA9, RP11-433C9.3, ZP3RP, RPL23AP11, ANKRD18A, RP11-697N18.3,
RAB40AL, CTD-2666L21.1, CYP4A27P, RP11-403I13.4, AC007875.2, OR2A42, PFN1P4, SUGT1P3, ANOS2P, CROCCP2, RSU1P3, HLA-DPB2, GPR79P, SLX4, RP11-6B6.3, RP11-508N22.9, CEP164P1, CDH9, KIF13B, BEND3P3, SMURF1, BP-2171C21.2, RP11-613H2.1, ENPP7P4, AC000095.12,
ARSLP1, OR6F1, AC129778.2, RP13-726E6.2, GLYCAM1, CASP8AP2, RPS21P4, RP11-346M5.1, SPDYE18, CAPN3, RP3-465N24.5, BMS1, AC092798.2, GLUD1P2, OR2A4, MATN1, TRGV1, AGAP13P, RP11-741G21.1, SPDYE5, PTP4A1P6, RP11-353N4.5, SPINK7, CYP4A26P, RP11-157L3.6,
CTD-2313N18.7, CARD14, RNASE7, RP11-848G14.2, RRN3P3, UBE2L2, RP3-391O22.3, RP11-84A14.6, SMURF2P1, HMGN2P38, CTD-2285G11.1, ANKRD20A1, PFN1P3, RP11-260N14.1, RP13-210D15.9, COX7BP2, PTCHD3P1, SEPTIN14P19, ACKR5, DEFB109B, AP005242.1, RP11-343C2.7, RP11-403I13.9, ENPP7P2, CTC-295J13.3,
KRT18P12, PDPR, RP11-506K19.1, RP4-533D7.3, ANTXRLP1, RP13-210D15.4, RP11-404P21.9, AC004381.8, RP11-382B18.5, RSU1P2, TAF1, RP11-454P7.3, PFN1P6, MRPL35P3, ALPP, RP11-182J1.14, CEACAM20, RP11-402G3.3, RP11-15B24.3, CCDC183, HNRNPA1P7, ALPI, CTD-2207L17.1, C3orf85, PFN1P8,
UGT2B17, AC007272.3, DEFB109A, DPPA2P4, RP11-43F13.1, RP11-157F24.1, SERTM2, FAM25A, RP11-17M15.2, HCG22, INHCAP, PPP1R2P1, RP11-1223D19.1, AC016582.2, RP11-474N8.9, ENPP7P3, RP11-672F9.1, RPSAP51, HMGN2P47, CALCB, RP11-55J15.2, CPLX3, RP11-123K3.4, PRICKLE2, LGALS9DP,
HMGN2P27, RP4-614O4.11, CALML3, LMLN, GLUD1P6, SIGLEC22P, CTXN2, ZNF19, CLVS2, CTD-2547E10.6, ANKRD18CP, RP11-392E22.5, KRTAP5-2, MGAM2, GRM5, SLC39A12, OR7E12P, RP11-586K12.13, SPTLC1P1, CTNNA2, RP11-402G3.5, H3P4, RP11-303G3.6, AF001550.9

Transcription factor: JRK (Jrk helix-turn-helix protein)
